Organism: Homo sapiens
Source: Harmonizome dataset GeneRIF Biological Term Annotations
Set type: biological term
Association: gene-biological term associations from literature-supported statements describing functions of genes
Measurement: association by literature curation

Genes (10):
- NHERF1 (NHERF family PDZ scaffold protein 1)
- PTGES (prostaglandin E synthase)
- ADH5 (alcohol dehydrogenase 5 (class III), chi polypeptide)
- NFE2L2 (NFE2 like bZIP transcription factor 2)
- KEAP1 (kelch like ECH associated protein 1)
- GPX3 (glutathione peroxidase 3)
- PTGES2 (prostaglandin E synthase 2)
- PTGS2 (prostaglandin-endoperoxide synthase 2)
- ABCC2 (ATP binding cassette subfamily C member 2)
- GDAP1 (ganglioside induced differentiation associated protein 1)

Gene list: glutathionedependent
